ATN1 (Homo sapiens): relations recorded in MSigDB transcription factor motif sets

ATN1 has its expression controlled by GATA1; HNF4A; KLF12; LEF1; NKX2-1; NR2F2; PAX4; PITX2; PPARA; RFX1; RUNX1.